Organism: Schizosaccharomyces pombe
Source: PomBase single-locus phenotype annotations

Genes whose perturbation gives this phenotype (1):
- ptl2 (triacylglycerol lipase): ptl2delta (deletion, Substance quantification) PMID:22592553

Phenotype: decreased cellular sterol ester level
A cell phenotype observed in the vegetative growth phase of the life cycle in which the amount of one or more sterol esters measured in a cell is lower than normal.
Identifier: FYPO:0002234
Synonyms: decreased cellular sterol ester level during vegetative growth; decreased level of sterol ester in cell; reduced cellular sterol ester level; reduced level of sterol ester in cell
Parent terms: is a decreased level of substance in cell during vegetative growth
